BORC complex (GO:0099078)
Homo sapiens, miEAA, GO Annotations indirect mature

microRNAs (132):
hsa-let-7b-5p hsa-miR-1-3p hsa-miR-10a-5p hsa-miR-10b-5p hsa-miR-1179 hsa-miR-1193 hsa-miR-122-5p hsa-miR-1234-3p hsa-miR-125a-3p hsa-miR-128-3p hsa-miR-1285-5p hsa-miR-1293 hsa-miR-1297 hsa-miR-1299 hsa-miR-1303 hsa-miR-1304-3p hsa-miR-1307-3p hsa-miR-130a-3p hsa-miR-130b-3p hsa-miR-143-5p hsa-miR-148a-3p hsa-miR-148b-3p hsa-miR-152-3p hsa-miR-181a-5p hsa-miR-181b-5p
hsa-miR-181c-5p hsa-miR-181d-5p hsa-miR-1825 hsa-miR-193b-3p hsa-miR-193b-5p hsa-miR-197-3p hsa-miR-19b-3p hsa-miR-205-5p hsa-miR-216a-5p hsa-miR-218-5p hsa-miR-23b-3p hsa-miR-26a-5p hsa-miR-26b-5p hsa-miR-301a-3p hsa-miR-301b-3p hsa-miR-3135b hsa-miR-3138 hsa-miR-3187-3p hsa-miR-328-3p hsa-miR-330-3p hsa-miR-335-5p hsa-miR-339-5p hsa-miR-362-5p hsa-miR-363-5p hsa-miR-3652
hsa-miR-3664-5p hsa-miR-3666 hsa-miR-370-5p hsa-miR-371a-5p hsa-miR-371b-5p hsa-miR-372-5p hsa-miR-373-5p hsa-miR-378a-5p hsa-miR-3934-5p hsa-miR-3940-3p hsa-miR-3974 hsa-miR-411-5p hsa-miR-4257 hsa-miR-4295 hsa-miR-4303 hsa-miR-4421 hsa-miR-4422 hsa-miR-4430 hsa-miR-4435 hsa-miR-4465 hsa-miR-4474-3p hsa-miR-4476 hsa-miR-4483 hsa-miR-4520-3p hsa-miR-454-3p
hsa-miR-4634 hsa-miR-4638-5p hsa-miR-4639-3p hsa-miR-4649-3p hsa-miR-4670-3p hsa-miR-4676-5p hsa-miR-4701-5p hsa-miR-4725-5p hsa-miR-4755-3p hsa-miR-4761-5p hsa-miR-4793-5p hsa-miR-4796-3p hsa-miR-483-5p hsa-miR-500b-5p hsa-miR-504-3p hsa-miR-505-5p hsa-miR-5186 hsa-miR-5196-3p hsa-miR-548az-5p hsa-miR-548m hsa-miR-548s hsa-miR-548t-5p hsa-miR-5693 hsa-miR-5697 hsa-miR-5698
hsa-miR-5699-3p hsa-miR-575 hsa-miR-588 hsa-miR-595 hsa-miR-6128 hsa-miR-616-5p hsa-miR-640 hsa-miR-6499-3p hsa-miR-6729-3p hsa-miR-6745 hsa-miR-6748-5p hsa-miR-6756-5p hsa-miR-6766-5p hsa-miR-6777-3p hsa-miR-6790-3p hsa-miR-6793-3p hsa-miR-6794-3p hsa-miR-6807-5p hsa-miR-6821-3p hsa-miR-6832-5p hsa-miR-6870-3p hsa-miR-6876-5p hsa-miR-7-5p hsa-miR-7107-5p hsa-miR-7108-5p
hsa-miR-7162-3p hsa-miR-764 hsa-miR-8065 hsa-miR-8071 hsa-miR-875-3p hsa-miR-93-5p hsa-miR-95-5p
